Organism: Mus musculus
Source: Rat Genome Database disease ontology annotations
Evidence codes: IAGP association of genotype and phenotype; IDA direct assay; IMP mutant phenotype; ISO sequence orthology; TAS traceable author statement

Genes annotated directly (71):
- Flt3 (FMS-like tyrosine kinase 3): ISO from CTD PMID:16932337
- Serpine1 (serine (or cysteine) peptidase inhibitor, clade E, member 1): ISO from CTD PMID:12677255; ISO from ClinVar PMID:25741868; ISO PMID:7495343 | susceptibility, ISO PMID:17469143
- Hrg (histidine-rich glycoprotein): ISO PMID:9414276
- Bdkrb2 (bradykinin receptor, beta 2): ISO from CTD PMID:16514058
- Fcgr3 (Fc receptor, IgG, low affinity III): ISO PMID:18983497
- Cd40lg (CD40 ligand): IMP PMID:21914625 | susceptibility, ISO PMID:15306157 | treatment, ISO PMID:27085896
- Sirt1 (sirtuin 1): ISO from CTD PMID:25339356
- Apoh (apolipoprotein H): ISO PMID:24642748
- Tnf (tumor necrosis factor): ISO from CTD PMID:19691487
- Ace2 (angiotensin converting enzyme 2): treatment, ISO PMID:20111697
- F10 (coagulation factor X): ISO from CTD PMID:1279834
- F2 (coagulation factor II): IMP PMID:21605330; ISO from CTD PMID:10064001; ISO PMID:21070754; 1 more | treatment, IMP PMID:15039280; ISO PMID:17293494
- Pik3cb (phosphatidylinositol-4,5-bisphosphate 3-kinase catalytic subunit beta): ISO PMID:15834429
- Gucy1a1 (guanylate cyclase 1, soluble, alpha 1): ISO from CTD PMID:24213632
- Pros1 (protein S (alpha)): ISO from CTD PMID:10706858; ISO from ClinVar PMID:25741868
- Cyp2c38 (cytochrome P450, family 2, subfamily c, polypeptide 38): ISO from CTD PMID:20978260
- Jak2 (Janus kinase 2): IAGP PMID:22467227
- Selp (selectin, platelet): ISO from CTD PMID:10544909
- F11 (coagulation factor XI): ISO PMID:22633531 | susceptibility, ISO PMID:19583818
- Serpinc1 (serine (or cysteine) peptidase inhibitor, clade C (antithrombin), member 1): ISO from CTD PMID:11132655; ISO PMID:12595305; ISO from ClinVar PMID:25741868 | treatment, ISO PMID:17293494
- Vwf (Von Willebrand factor): ISO from ClinVar PMID:12649144; ISO from CTD PMID:22352330 | treatment, ISO PMID:9504130
- Plau (plasminogen activator, urokinase): ISO from CTD PMID:12830724; ISO PMID:20016209
- Fut4 (fucosyltransferase 4): ISO from CTD PMID:16932337
- Cd2 (CD2 antigen): ISO from CTD PMID:16932337
- F9 (coagulation factor IX): ISO from CTD PMID:1279834
- F12 (coagulation factor XII (Hageman factor)): ISO from ClinVar PMID:25741868
- Mmp9 (matrix metallopeptidase 9): ISO PMID:20616161
- Tyro3 (TYRO3 protein tyrosine kinase 3): IDA PMID:15733062; ISO from CTD PMID:15733062
- Itgam (integrin alpha M): ISO PMID:26411420
- Epo (erythropoietin): ISO from CTD PMID:14979412
- F13b (coagulation factor XIII, beta subunit): ISO from ClinVar PMID:25741868
- Vkorc1 (vitamin K epoxide reductase complex, subunit 1): ISO from CTD PMID:29581108
- Crp (C-reactive protein, pentraxin-related): ISO from CTD PMID:16931792
- Mas1 (MAS1 proto-oncogene, G protein-coupled receptor): ISO from CTD PMID:25339356
- Mmp1a (matrix metallopeptidase 1a (interstitial collagenase)): ISO PMID:20616161
- Spta1 (spectrin alpha, erythrocytic 1): IMP PMID:9845553
- Thbd (thrombomodulin): ISO from CTD PMID:11132655; ISO from ClinVar PMID:25741868
- Itga2 (integrin alpha 2): ISO PMID:14563646 | susceptibility, ISO PMID:12412731
- P2ry12 (purinergic receptor P2Y, G-protein coupled 12): IMP PMID:12897207; ISO from CTD PMID:17334511; ISO PMID:19692114
- Vtn (vitronectin): ISO PMID:15069014
- F2r (coagulation factor II thrombin receptor): TAS PMID:14529396
- Ptgs2 (prostaglandin-endoperoxide synthase 2): ISO from CTD PMID:20350286
- Hmox1 (heme oxygenase 1): IDA PMID:15242554; ISO from CTD PMID:19168058
- Il10 (interleukin 10): IAGP PMID:12765335
- F3 (coagulation factor III, tissue factor): ISO from CTD PMID:11858183; ISO PMID:9153543
- Tbxas1 (thromboxane A synthase 1, platelet): ISO PMID:12384182
- Klkb1 (kallikrein B, plasma 1): ISO from CTD PMID:25339356
- Fgb (fibrinogen beta chain): susceptibility, ISO PMID:17469143
- Fga (fibrinogen alpha chain): ISO from CTD PMID:8473507
- Kng1 (kininogen 1): ISO from ClinVar PMID:25741868
- Gp1ba (glycoprotein 1b, alpha polypeptide): ISO from CTD PMID:17334511
- Mmp1b (matrix metallopeptidase 1b (interstitial collagenase)): ISO PMID:20616161
- C5ar1 (complement component 5a receptor 1): ISO PMID:11422211
- Mertk (MER proto-oncogene tyrosine kinase): IAGP PMID:15130911; ISO from CTD PMID:15130911
- Adamts13 (ADAM metallopeptidase with thrombospondin type 1 motif 13): ISO from ClinVar PMID:25741868
- Proc (protein C): ISO from CTD PMID:11132655; ISO from ClinVar PMID:25741868 | treatment, ISO PMID:8073406
- Cyp3a13 (cytochrome P450, family 3, subfamily a, polypeptide 13): ISO from CTD PMID:16754899
- Gas6 (growth arrest specific 6): ISO from CTD PMID:11175853
- Klf4 (Kruppel-like transcription factor 4 (gut)): ISO from CTD PMID:25339356
- Cd40 (CD40 antigen): IMP PMID:21914625
- Plat (plasminogen activator, tissue): ISO from CTD PMID:12677255
- Mmp3 (matrix metallopeptidase 3): ISO PMID:20616161
- Podxl (podocalyxin-like): ISO from CTD PMID:22016802
- F5 (coagulation factor V): IMP PMID:11110695; ISO from CTD PMID:11132655; ISO PMID:16549134; 1 more
- Ptger3 (prostaglandin E receptor 3 (subtype EP3)): ISO from CTD PMID:17242161
- Hgf (hepatocyte growth factor): ISO from CTD PMID:15367830
- Pf4 (platelet factor 4): ISO from CTD PMID:11588041
- Lrp8 (low density lipoprotein receptor-related protein 8, apolipoprotein e receptor): IMP PMID:21119114
- Agt (angiotensinogen): ISO from CTD PMID:11881036
- Pde3a (phosphodiesterase 3A, cGMP inhibited): ISO from CTD PMID:17482796
- P2ry1 (purinergic receptor P2Y, G-protein coupled 1): ISO from CTD PMID:17334511

Shown not to apply (3):
- F2 : no association, ISO PMID:12632020
- Mthfr (methylenetetrahydrofolate reductase)
- Serpine1 : no association, ISO PMID:12632020

Further genes annotated to more specific terms (76):
Aqp4, Stag2, Gpx1, Fn1, Igf1r, Ccl2, Slc38a8, Hif1a, Fbn2, Mthfr, Itgb3, Plg, Stxbp2, Cd46, Gpx3, Mmp2, F7, Kcnj10, Mir223, Nos3, Kcna1, Aqp1, Mefv, Il1a, Tbxa2r,
H2-M2, Ttn, Sptlc1, Vegfa, Kl, Apoe, Tfpi, Cbs, Ppbp, Kif11, Itga2b, Habp2, Csf2, Xdh, Apoa1, Pon1, Fgf2, Gsn, Hp, Flna, Mme, F8, Comt, Nrp1, Il18,
Usp7, Eif4g3, Cxcl5, Pigm, Il1b, Gp1bb, Npr2, H2-Q4, Kat6a, Serpind1, Il6, Mmp14, Serpina5, Vegfb, Mbl2, Serpina10, Kdr, F13a1, Pik3ca, Gp6, Il17a, Tlr2, Il1rn, Vcam1, Pecam1,
Serpinf1

Disease: thrombosis
A vascular disease caused by the formation of a blood clot inside a blood vessel, obstructing the flow of blood through the circulatory system.
Identifier: DOID:0060903
Synonyms: Blood Clot; Blood Clots; Thromboses; Thrombus
Parent terms: is a vascular disease; is a Embolism and Thrombosis
Child terms with annotated genes: heparin cofactor II deficiency (2); coronary thrombosis (3); Arterial Thrombosis (13); Venous Thrombosis (88); Intracranial Embolism and Thrombosis (24)
